# epo

Organism: Homo sapiens
Source: Harmonizome dataset GeneRIF Biological Term Annotations
Set type: biological term
Association: gene-biological term associations from literature-supported statements describing functions of genes
Measurement: association by literature curation

erythropoietin. This gene is a member of the EPO/TPO family and encodes a secreted, glycosylated cytokine composed of four alpha helical bundles. The protein is found in the plasma and regulates red cell production by promoting erythroid differentiation and initiating hemoglobin synthesis. This protein also has neuroprotective activity against a variety of potential brain injuries and antiapoptotic functions in several tissue types. [provided by RefSeq, Jul 2008] (NCBI Entrez Gene Database, 2056)

Genes (75):
ACE, ACTN3, ANKH, ASIC3, ATF4, BCL10, BCL2, BCL2L1, CCL3, CGB3, CREB1, CSF2, EGLN1, EP300, EPAS1, EPO, EPOR, EPX, FABP1, FAS, FLT1, FOXO3, GATA2, GATA3, GATA4,
GDF15, HAMP, HIF1A, HJV, HMOX1, HSPA9, IFNG, IL1B, IL6, IL9, KDR, KITLG, LPO, MAPK1, MAPK3, MECOM, MPL, MPO, NFATC1, NFE2, NFE2L2, NFKB1, NOS3, NR3C1, PIK3CA,
PIK3R1, PIK3R2, PRKAA1, PTHLH, PTP4A2, PTPN1, PTPN6, SGK1, SIRT1, SLC2A1, STAT3, STAT5A, STAT5B, TAL1, TERT, TGFB1, THPO, TNF, TRPC3, TRPC6, TTR, USF2, VEGFA, VHL, WT1
